Sialic Acid iModulon
Escherichia coli K-12 MG1655, iModulonDB, dataset precise1k

Regulator: Crp and NanR
Function: N-acetyl-neuraminic acid (or sialic acid) transport and metabolism
Category: Uncharacterized
Overlap with the known regulon: precision 62%, recall 100%
Method: independent component analysis of an RNA expression compendium
Expression variance explained: 0.17%

Member genes:
- thrA (b0002): fused aspartate kinase/homoserine dehydrogenase 1 [Amino acid transport and metabolism]
- lysA (b2838): diaminopimelate decarboxylase [Amino acid transport and metabolism]
- yhcH (b3221): DUF386 domain-containing protein YhcH [Carbohydrate transport and metabolism]
- nanK (b3222): N-acetylmannosamine kinase [Nucleotide transport and metabolism]
- nanE (b3223): putative N-acetylmannosamine-6-phosphate epimerase [Carbohydrate transport and metabolism]
- nanT (b3224): N-acetylneuraminate:H(+) symporter [Amino acid transport and metabolism]
- nanA (b3225): N-acetylneuraminate lyase [Coenzyme transport and metabolism]
- adiY (b4116): DNA-binding transcriptional activator AdiY [Transcription]
- yjhB (b4279): putative sialic acid transporter [Inorganic ion transport and metabolism]
- yjhC (b4280): KpLE2 phage-like element; putative oxidoreductase YjhC [Function unknown]
- nanS (b4309): N-acetyl-9-O-acetylneuraminate esterase [Function unknown]
- nanM (b4310): N-acetylneuraminate mutarotase [Cell wall/membrane/envelope biogenesis]
- nanC (b4311): N-acetylneuraminic acid outer membrane channel [Cell wall/membrane/envelope biogenesis]
